Organism: Nakaseomyces glabratus CBS 138
Source: Gene Ontology annotations
Aspect: biological process
Evidence codes: IEA electronic annotation

Genes annotated directly (2):
- CAGL0I04796g: acts upstream of or within, IEA
- CAGL0B04367g: acts upstream of or within, IEA

Further genes annotated to more specific terms (3):
CAGL0G09262g, CAGL0J05247g, CAGL0J08976g

GO term: respiratory chain complex IV assembly
The aggregation, arrangement and bonding together of a set of components to form respiratory chain complex IV (also known as cytochrome c oxidase), the terminal member of the respiratory chain of the mitochondrion and some aerobic bacteria. Cytochrome c oxidases are multi-subunit enzymes containing from 13 subunits in the mammalian mitochondrial form to 3-4 subunits in the bacterial forms.
Identifier: GO:0008535
Synonyms: cytochrome c oxidase complex assembly
Parent terms: is a cytochrome complex assembly
Child terms with annotated genes: mitochondrial respiratory chain complex IV assembly (3)
